# (1->6)-beta-D-glucan biosynthetic process

Organism: Candida parapsilosis CDC317
Source: Gene Ontology annotations
Aspect: biological process
Evidence codes: IEA electronic annotation

The chemical reactions and pathways resulting in the formation of (1->6)-beta-D-glucans.

Genes annotated directly (2):
- CPAR2_404060 (uncharacterized protein): acts upstream of or within, IEA
- CPAR2_404070 (uncharacterized protein): acts upstream of or within, IEA

Identifier: GO:0006078
Synonyms: 1,6-beta-glucan anabolism; 1,6-beta-glucan biosynthesis; 1,6-beta-glucan biosynthetic process; 1,6-beta-glucan formation; 1,6-beta-glucan synthesis; beta-1,6 glucan anabolism
Parent terms: is a (1->6)-beta-D-glucan metabolic process; is a beta-glucan biosynthetic process
